TG(18:2(9Z,12Z)/24:1(15Z)/20:4(8Z,11Z,14Z,17Z))
Homo sapiens, Harmonizome dataset HMDB Metabolites of Enzymes

Link: http://www.hmdb.ca/metabolites/HMDB52616
Set type: metabolite
Association: protein-metabolite associations by manual literature curation
Measurement: association by literature curation

Genes (34):
APOA1, LIPC, SLC27A1, CPT1A, MGLL, DGAT2, PNLIPRP1, CETP, LPL, APOA4, P4HB, APOA5, LIPA, PNPLA3, LIPG, PNLIP, MOGAT2, MTTP, LIPF, APOC3, DGAT1, PNLIPRP2, PNPLA4, APOB, MOGAT3,
APOE, MOGAT1, PLB1, CES1, CD36, LIPE, CPT2, CPT1B, CEL
